# RNA polymerase II CTD heptapeptide repeat S5 kinase activity

Organism: Schizosaccharomyces pombe
Source: Gene Ontology annotations
Aspect: molecular function
Evidence codes: EXP inferred from experiment; IDA direct assay; IMP mutant phenotype; TAS traceable author statement

Catalysis of the reaction: ATP + RNA polymerase II large subunit CTD heptapeptide repeat (consensus YSPTSPS) = ADP + H+ + RNA polymerase II large subunit phosphoserine (position 5).

Genes annotated directly (2):
- mcs6 (transcription factor TFIIH associated cyclin-dependent protein kinase Mcs6): enables, EXP (has input rpb1; part of positive regulation of transcription elongation by RNA polymerase II) PMID:19328067; EXP (has input rpb1; part of positive regulation of 7-methylguanosine mRNA capping) PMID:19328067; IDA (has input rpb1; part of positive regulation of transcription elongation by RNA polymerase II) PMID:20605454
- srb10 (mediator complex cyclin-dependent protein kinase subunit Srb10): enables, TAS (has input rpb1) PMID:26219431

Shown not to apply (1):
- cdk11 (Cdk11-cyclinL compex kinase subunit Cdk11): enables, IMP PMID:23122962

Identifier: GO:0140836
Synonyms: RNA polymerase II C-terminal domain S5 kinase activity
Parent terms: is a RNA polymerase II CTD heptapeptide repeat kinase activity
